Organism: Homo sapiens
Source: DGIdb

Targets (5):
- HTR3B (5-hydroxytryptamine receptor 3B): agonist; ChEMBL, TdgClinicalTrial
- HTR3C (5-hydroxytryptamine receptor 3C): agonist; ChEMBL, TdgClinicalTrial
- HTR3E (5-hydroxytryptamine receptor 3E): agonist; ChEMBL, TdgClinicalTrial
- HTR3D (5-hydroxytryptamine receptor 3D): agonist; ChEMBL, TdgClinicalTrial
- HTR3A (5-hydroxytryptamine receptor 3A): agonist; ChEMBL, TTD, TdgClinicalTrial

Compound: PUMOSETRAG
